# positive regulation of mitotic nuclear division

Organism: Canis lupus familiaris
Source: Gene Ontology annotations
Aspect: biological process
Evidence codes: IBA biological aspect of ancestor; IEA electronic annotation; ISS sequence or structural similarity

Any process that activates or increases the frequency, rate or extent of mitosis.

Genes annotated directly (3):
- IGF2 (insulin like growth factor 2): involved in, IBA
- PDGFB (platelet derived growth factor subunit B): involved in, ISS
- EREG (epiregulin): involved in, IBA; IEA

Genes annotated directly: involved in, IEA (12):
- BTC (betacellulin)
- CD28 (CD28 molecule)
- DMRT1 (doublesex and mab-3 related transcription factor 1)
- EDN1 (endothelin 1)
- EGF (epidermal growth factor)
- EPGN (epithelial mitogen)
- IL1B (interleukin 1 beta)
- INS (insulin)
- LRP5 (LDL receptor related protein 5)
- NUP62 (nucleoporin 62)
- PDGFRB (platelet derived growth factor receptor beta)
- TGFA (transforming growth factor alpha)

Further genes annotated to more specific terms (9):
MAD2L1BP, SKA3, PLK1, CDC20, ANAPC7, ANAPC11, ANAPC5, CDC16, CDC23

Identifier: GO:0045840
Synonyms: positive regulation of mitosis; up regulation of mitosis; up-regulation of mitosis; upregulation of mitosis
Parent terms: is a regulation of mitotic nuclear division; is a positive regulation of nuclear division; is a positive regulation of cell cycle process
Regulates: positively regulates mitotic nuclear division
Child terms with annotated genes: positive regulation of mitotic metaphase/anaphase transition (9)
